nuclear inner membrane
Gallus gallus, Gene Ontology annotations

The inner, i.e. lumen-facing, lipid bilayer of the nuclear envelope.

Identifier: GO:0005637
Synonyms: inner nuclear membrane; nucleus inner membrane
Parent terms: is a organelle inner membrane; is a nuclear membrane
Aspect: cellular component
Evidence codes: EXP inferred from experiment; IBA biological aspect of ancestor; IEA electronic annotation; ISS sequence or structural similarity

Genes annotated directly (5):
- SIGMAR1 (sigma non-opioid intracellular receptor 1): located in, ISS; IEA
- LBR (lamin B receptor): is active in, IBA; IEA | located in, EXP PMID:2170422; IEA
- NEMP2 (nuclear envelope integral membrane protein 2): located in, IEA; ISS
- ATP1B4 (ATPase Na+/K+ transporting family member beta 4): is active in, IBA
- MAJIN (membrane anchored junction protein): is active in, IBA

Genes annotated directly: located in, IEA (31):
A0A8V0ZDX1 SUN1 LMNB1 LOC776146 LOC121106505 LOC121109782 LOC107055859 RNF13 GHRHR PSEN2 LOC101751416 LOC107050168 TOR1AIP1 LOC121109925 ERN1 LEMD3 SUN2 A0A8V0ZMC9 NEMP1 TERB1 LOC770405 LOC769743 ITPR1 LOC107055873 LEMD2
TMX4 TMEM201 LOC101750973 LOC121108352 UNC50 LOC121112056

Genes annotated directly: is active in, IBA | located in, IEA (4):
SIRT1, TMEM120A, TMEM120B, TMEM43
